# MRPL50

Organism: Homo sapiens
Source: Enrichr library BioPlex 2017
Set type: proteins that physically interact with the named protein or belong to its complex
Resource: http://bioplex.hms.harvard.edu/

Genes (58):
- MRPL3 (mitochondrial ribosomal protein L3)
- PTCD1 (pentatricopeptide repeat domain 1)
- MRPL49 (mitochondrial ribosomal protein L49)
- MRPL57 (mitochondrial ribosomal protein L57)
- MRPL35 (mitochondrial ribosomal protein L35)
- MT-CYB (mitochondrially encoded cytochrome b)
- MRPL22 (mitochondrial ribosomal protein L22)
- MRPL42 (mitochondrial ribosomal protein L42)
- MRPL33 (mitochondrial ribosomal protein L33)
- MRPL45 (mitochondrial ribosomal protein L45)
- MRPL46 (mitochondrial ribosomal protein L46)
- MRPL20 (mitochondrial ribosomal protein L20)
- MRPL58 (mitochondrial ribosomal protein L58)
- MRPL30 (mitochondrial ribosomal protein L30)
- MRPL52 (mitochondrial ribosomal protein L52)
- MRPL43 (mitochondrial ribosomal protein L43)
- MRPL16 (mitochondrial ribosomal protein L16)
- MRPL14 (mitochondrial ribosomal protein L14)
- MRPS30 (mitochondrial ribosomal protein S30)
- MRPL23 (mitochondrial ribosomal protein L23)
- GADD45GIP1 (GADD45G interacting protein 1)
- MRPL37 (mitochondrial ribosomal protein L37)
- MRPL11 (mitochondrial ribosomal protein L11)
- MRPL15 (mitochondrial ribosomal protein L15)
- MRPL55 (mitochondrial ribosomal protein L55)
- MRPL17 (mitochondrial ribosomal protein L17)
- TRUB2 (TruB pseudouridine synthase family member 2)
- GTPBP10 (GTP binding protein 10)
- MRPL2 (mitochondrial ribosomal protein L2)
- MRPL32 (mitochondrial ribosomal protein L32)
- MRPL9 (mitochondrial ribosomal protein L9)
- MRPL44 (mitochondrial ribosomal protein L44)
- MRPL27 (mitochondrial ribosomal protein L27)
- MRPL24 (mitochondrial ribosomal protein L24)
- MRPL18 (mitochondrial ribosomal protein L18)
- MRPL39 (mitochondrial ribosomal protein L39)
- MTERF3 (mitochondrial transcription termination factor 3)
- MRM3 (mitochondrial rRNA methyltransferase 3)
- MRPL4 (mitochondrial ribosomal protein L4)
- MRPL28 (mitochondrial ribosomal protein L28)
- MRPL38 (mitochondrial ribosomal protein L38)
- MRPL21 (mitochondrial ribosomal protein L21)
- MRPL10 (mitochondrial ribosomal protein L10)
- MRPL19 (mitochondrial ribosomal protein L19)
- MALSU1 (mitochondrial assembly of ribosomal large subunit 1)
- ALDH5A1 (aldehyde dehydrogenase 5 family member A1)
- MRPL53 (mitochondrial ribosomal protein L53)
- MRPL47 (mitochondrial ribosomal protein L47)
- MRPS18A (mitochondrial ribosomal protein S18A)
- MT-ND5 (mitochondrially encoded NADH dehydrogenase 5)
- MRPL41 (mitochondrial ribosomal protein L41)
- MRPL40 (mitochondrial ribosomal protein L40)
- MRPL48 (mitochondrial ribosomal protein L48)
- MRPL1 (mitochondrial ribosomal protein L1)
- MRPL51 (mitochondrial ribosomal protein L51)
- MRPL12 (mitochondrial ribosomal protein L12)
- MRPL13 (mitochondrial ribosomal protein L13)
- MRPL34 (mitochondrial ribosomal protein L34)
